TAF8 (Homo sapiens): relations recorded in MSigDB transcription factor motif sets

TAF8 has its expression controlled by EGR4; ETS1; ETS2; ETV7; FOXF2; FOXQ1; GABPA; GABPB2; LEF1; SP1.